BMPR1A (bone morphogenetic protein receptor type 1A)
Homo sapiens, KEA3, Cheng.PPI library

Content: binding partners compiled by Cheng and colleagues

Interacting proteins (23):
- BMP2 (bone morphogenetic protein 2)
- BMP4 (bone morphogenetic protein 4)
- BMP5 (bone morphogenetic protein 5)
- BMP6 (bone morphogenetic protein 6)
- BMP7 (bone morphogenetic protein 7)
- BMPR1B (bone morphogenetic protein receptor type 1B)
- BMPR2 (bone morphogenetic protein receptor type 2)
- FST (follistatin)
- FSTL1 (follistatin like 1)
- GDF1 (growth differentiation factor 1)
- GDF5 (growth differentiation factor 5)
- GDF6 (growth differentiation factor 6)
- GDF9 (growth differentiation factor 9)
- HOXC8 (homeobox C8)
- IGSF1 (immunoglobulin superfamily member 1)
- NEDD4 (NEDD4 E3 ubiquitin protein ligase)
- NEDD4L (NEDD4 like E3 ubiquitin protein ligase)
- SF3B4 (splicing factor 3b subunit 4)
- SMAD1 (SMAD family member 1)
- SMURF1 (SMAD specific E3 ubiquitin protein ligase 1)
- TAB1 (TGF-beta activated kinase 1 (MAP3K7) binding protein 1)
- TGFBRAP1 (transforming growth factor beta receptor associated protein 1)
- ZMYND11 (zinc finger MYND-type containing 11)
